Organism: Homo sapiens
Source: Human Reference Atlas ASCT+B tables
Organ: bone marrow
References: https://doi.org/10.1002/cyto.a.23724

Gene markers (10):
PLA2G7, CCL2, CLEC4E, CD1C, CD36, S100A9, CLEC10A, S100A8, CD163, FCER1A

Protein markers (9):
CD56-, CD16-, CD123+, CD303+, HLA-DR+, CD11c-, CD14-, CD19-, CD3-

Cell type: dendritic cell type 3, bone marrow
Located in: Bone marrow
